GO term: interleukin-2 receptor activity
Species: Gallus gallus
Database: Gene Ontology annotations
Description: Combining with interleukin-2 and transmitting the signal from one side of the membrane to the other to initiate a change in cell activity.
Identifier: GO:0004911
Synonyms: IL-2 receptor activity; IL-2R
Parent terms: is a cytokine receptor activity
Aspect: molecular function
Evidence codes: IBA biological aspect of ancestor; IEA electronic annotation

Genes annotated directly (2):
- IL2RA (interleukin 2 receptor subunit alpha): contributes to, IBA | enables, IEA
- IL2RB (interleukin 2 receptor subunit beta): enables, IBA; IEA
